Transcription factor: ZNF747 (zinc finger protein 747)
Species: Homo sapiens
Database: ChEA3 tissue library, retina
Content: genes co-expressed with the factor in samples of this tissue

Co-expressed genes (300):
AP3S2, SCAMP5, GPR137B, SYNGR1, CDIP1, SHROOM2, PPM1H, AMIGO1, PLEKHB1, OSBP2, SMIM10L2A, CDC42EP4, ZSCAN18, MAPK4, TMCC2, MOAP1, KIF1A, SNRPN, CKB, PNMA8B, GTPBP1, LIN7A, HS6ST1, NDN, BBS4,
RAX2, ATP1A3, USP11, ABCG1, MAP7, CLCN4, RETREG3, KBTBD11, SLC22A17, LRIT1, FOXO3, ROGDI, NGRN, CNKSR2, RNF150, TSPAN3, LAPTM4B, CIPC, DOC2B, SEPTIN4, REEP2, GLB1L2, GET1, TTC3P1, RTN4RL1,
NRL, CACNB2, FAM149A, UNC13B, SIK2, DSCAML1, WDR37, PRR35, HPCAL4, SLC38A3, AMPH, PACSIN1, TNRC6C, ST3GAL5, CRY2, RTL8B, MTUS1, SELENOK, TULP1, NSF, ZNF844, CYTH1, ATP6V0A1, PDE6B, ENO2,
PNMA8A, PAIP2B, GABRG3, GAS7, KLHL8, USP2, AANAT, GNB5, MAK, ATP8A2, CLSTN1, ZNF880, ZFR2, KLHL11, KAT8, GNAZ, GABARAPL1, GUCY2D, NR2E3, SERF1B, JPH3, SYP, HDAC5, ALDOC, MPI,
LGALSL, PPP1R3F, TSHZ1, GRIK1, GABRB3, CCDC177, RORA, PCBP3, RHPN2, REEP6, VAT1L, FMN1, CAMK1D, DBP, MINAR1, ADIPOR1, VPS37A, CDS1, PROM1, CPLX3, NCOA1, APBB1, NDRG2, ZMYND12, DOK6,
GUCA1A, AFF1, SLC46A3, MAP1LC3A, NECAP1, DRD1, MADD, DIRAS2, VASH1, DRC3, DNAJC6, GAREM1, ALPL, SLC25A4, GNAT1, GLS2, SNAP25, CASZ1, PCSK2, TOM1L2, LRTM1, PRPH2, DHPS, LHFPL4, WDTC1,
RGS9BP, VOPP1, TOB2, GPRASP1, RBM23, NAPB, CHD9, HLF, RS1, CAMK2B, HIPK1, PDE6G, AGT, DENND4A, RNF157, PCARE, SLC32A1, CPEB4, TUB, TAFA3, ADD1, PHLPP2, ARHGAP5, PTPRN, GAD1,
BSCL2, CASKIN1, MYL4, WIF1, KAT5, RDH12, TTBK2, RLBP1, SH3GL2, RAB18, CABP4, MAGEE1, HS3ST3B1, RRH, PGBD5, PIGH, FRMPD1, SCAPER, RPP25, LAMP5, FRMPD2, NEURL1, WNK2, RP11-454P7.3, SYT9,
PKP1, ARL3, ANO2, USH2A, ROM1, CERS4, OXR1, PSD, LRRC23, HCN1, MXRA7, PDXP, CA2, TMCC1, NRN1L, BCL2L13, TECPR2, CBX7, ZNF875, MTMR7, SGIP1, DDC, BEX2, UBL3, SLC6A6,
TULP4, ARSG, CAMTA1, CPNE6, CYFIP2, FAM222A, CIRBP, GRAMD1B, ARR3, SPHKAP, SLC24A1, UBE2QL1, C3orf18, GRK1, RASSF2, PCP2, LHFPL3, ZNF772, ZNF540, SLC12A5, LRIT2, ZNF432, LIX1, PTPRU, BRD3OS,
ZNF652, GRTP1, EVL, LMTK2, MBNL2, ENDOV, ATP6V1B2, RP1L1, KCNH2, GBA2, SLC8A3, PDZD2, KCNV2, SYNDIG1L, ELOVL4, CPEB3, SAMD7, PPP2R2B, YPEL2, LNP1, TMEM108, KCNJ14, DGKE, CYB5D1, GABRR1,
USH1C, RP11-476I15.5, IQGAP2, DYM, UNC13C, NETO1, RP11-96L14.7, KCND3, PCDHAC2, YPEL3, SERF1A, KDM4B, B4GAT1, PLCH2, BICDL1, SOX8, NRXN2, TMEM221, TAFA5, PANK4, DNAJC18, RASD1, CDIPTOSP, GUCA1C, GRK7
